Organism: Rattus norvegicus
Source: miEAA, miRBase Seed family mature

microRNAs (1):
- rno-miR-346

microRNA set: GUCUGCC
